# ERN2 (endoplasmic reticulum to nucleus signaling 2)

Organism: Homo sapiens
Source: KEA3, ARCHS4.coexp library
Content: genes co-expressed with the kinase across public RNA-seq samples

Co-expressed genes (300):
ABCC3, ABO, ACOT11, ADH1C, ADH7, AGBL2, AGR2, AGR3, AK7, ALDH3A1, ALDH3B1, ALS2CL, AMN, ANKRD66, ANKS4B, ANO9, APOBEC4, AQP5, AQP8, ARHGEF16, ARSD, ATP10B, ATP2C2, ATP8B1, B3GALT5,
B3GNT3, B4GALNT3, BAIAP2L1, BAIAP2L2, BCL2L15, BDH1, BEST4, BICDL2, BPIFB1, BTNL3, CA7, CAPN5, CAPN8, CAPN9, CAPS, CAPSL, CBLC, CCDC146, CCDC17, CCDC170, CCDC190, CCDC33, CCDC40, CCDC60, CCDC78,
CD164L2, CDC42EP5, CDH17, CDHR2, CDHR3, CDHR4, CDHR5, CDK10, CDS1, CDX1, CDX2, CEACAM1, CEACAM5, CES2, CES3, CFAP100, CFAP126, CFAP157, CFAP221, CFAP263, CFAP43, CFAP45, CFAP46, CFAP52, CFAP57,
CFAP65, CFAP70, CFAP73, CFAP91, CGN, CHP2, CHST6, CHST9, CIBAR2, CIMAP3, CIMIP2B, CLCA1, CLCA4, CLDN23, CLDN3, CLDN7, CLIC6, CLMN, CLRN3, CLXN, CNGA4, CORO2A, CRACDL, CRACR2B, CROCC2,
CXCL17, CYP2B7P, CYP2F1, CYP3A5, CYP4B1, CYP4F12, DCDC2B, DHRS9, DLEC1, DNAAF1, DNAH10, DNAH2, DNAH3, DNAH9, DNAI1, DNAI2, DNAI4, DRC1, DRC3, DUOX1, ECT2L, EFHC1, ELF3, ELMO3, ENTPD8,
EPCAM, EPS8L1, EPS8L2, EPS8L3, FABP1, FAM216B, FAM227A, FAM3D, FAM81B, FCGBP, FER1L4, FER1L6, FHAD1, FOXJ1, FUT2, FUT3, FUT6, FXYD3, GAS2L2, GCNT3, GGT6, GMDS, GPA33, GPR35, GPX2,
GSDMB, GUCY2C, HHLA2, HNF4A, HSD11B2, HSD17B2, IGHA2, IHH, IL17RE, KLF5, KRT20, LDLRAD1, LGALS4, LGALS9C, LIPH, LLGL2, LRRC10B, LRRC19, LRRC23, LRRC46, LRRC71, LRRC74B, LYPD8, MAP3K19, MAPK15,
MARVELD3, MICALL2, MISP, MOGAT3, MORN5, MS4A12, MS4A8, MSLN, MSMB, MST1R, MTMR11, MUC1, MUC13, MUC2, MUC20, MUC3A, MUC4, MUC5AC, MUC5B, MVP, MYH14, MYO15B, MYO1A, MYO1D, NHERF4,
NHLRC4, NHSL3, NOX1, NWD1, NXPE1, NXPE4, ODAD1, OTOP2, PHGR1, PIGR, PLEKHG7, PLEKHS1, PLPP2, PLS1, PPP1R14D, PPP1R16A, PRR15, PRR15L, PRR29, PTK6, PTPRH, RABL2B, RAPGEFL1, RASSF7, REG4,
ROPN1L, RSPH1, RSPH10B, RSPH4A, SACK1E, SACK1F, SAXO2, SCGB1A1, SCGB3A1, SCNN1A, SCNN1B, SDCBP2, SELENBP1, SERPINB11, SH2D3A, SLC26A3, SLC35A3, SLC39A5, SLC44A4, SLC67A1, SLC9A3, SLPI, SMIM22, SMIM31, SNTN,
SPAG17, SPAG6, SPATA18, SPEF1, SPIRE2, ST14, ST6GALNAC1, STAP2, STMND1, STOML3, SYT8, TEKT1, TEKT4, TFF3, TIPE1, TJP3, TLCD2, TMC4, TMEM184A, TMEM190, TMEM231, TMEM238L, TMEM45B, TMEM54, TMPRSS2,
TMPRSS4, TOGARAM2, TPPP3, TRIM15, TRIM31, TRPM4, TSPAN1, TSPAN19, TSPAN8, TTLL9, TUBA4B, UBXN10, URAD, USH1C, VIL1, VILL, VSIG2, VWA3A, VWA3B, WDR38, WFDC2, ZBTB7C, ZG16, ZMYND10, ZNF440
